Organism: Homo sapiens
Source: Harmonizome dataset CTD Gene-Disease Associations
Set type: disease
Association: gene-disease associations by manual literature curation
Measurement: association by literature curation

Genes (8):
GABRA4, GABRG2, GABRB3, TRH, GABRB2, FOS, GABRA1, CASP3

Gene set: Amnesia, Anterograde
Link: http://ctdbase.org/detail.go?type=disease&acc=MESH:D020324
